# ZIC2 (Zic family zinc finger 2)

Organism: Homo sapiens
Source: ChEA3 tissue library, pancreas
Content: genes co-expressed with the factor in samples of this tissue

Co-expressed genes (300):
ZIC5 OSR2 DLX2 PLK1 SPAG5 SLC35F2 RACGAP1 LRFN1 ESPL1 TPX2 CDCA4 NCAPH NEMP1 GTSE1 TIMELESS TYMS ETV5 CCNF NCAPD3 CSPG5 MELK TRIP13 CDC25A HASPIN GRHPR
CENPI FSCN1 AFAP1 HOXB7 KIFC1 E2F7 MTHFD1 CDCA7L CDCA5 FAM53A ANLN KIF24 KIF23 DDIAS RP11-381E24.4 MYBL2 ALYREF MCM4 LMNB2 ECT2 TSSK5P CENPO CRIM1 GNG13 TRERF1
TEDC2 RAD54L RP11-686D22.3 U2AF2 MCM2 BIRC5 KIF22 PA2G4 SPDL1 POFUT1 BUB1B PRAME OTX1 CTPS1 CIT PRKDC RRS1 GBX2 DNAAF5 CABYR FANCG PCOLCE2 SHCBP1 ORC1 CDC7
CKAP2L SNX18P7 TMEM185B NCAPD2 CDC25B CD109 SBK3 TEX15 EIF4G1 DTL BNIP3P11 KIF4A KIF2C MRPL12 ATAD2 ATIC POGLUT3 TICRR KPNB1 DSCC1 LLNLR-304A6.2 NACC2 IPO4 E2F8 HJURP
ACOT7 CIP2A RNF26 BUB1 RP11-145E5.5 POLQ PRMT5 DLX4 E2F1 EPOP CDC20 MRGBP ESX1 RAD54B NETO2 NCAPG2 CCNE1 DLK2 ARHGAP11A NSUN2 CHEK1 PTPN14 KREMEN2 EPB41L2 DLX1
PLK4 PRC1 DPY19L2P5 ERCC6L GINS1 PITX3 FANCI DNMT1 RNASEH2A INCENP MCM10 POLA2 EMD MYBBP1A SMC4 RP1-302G2.5 DSN1 H3P4 PFAS DEPDC1 TK1 FOXK2 TACC3 MSH2 FAM43B
RUMY2 CBL SACK1D CDCA7 MICB USP28 KIF11 DNAJA3 SLC7A5P1 TWNK PPP2R5D FOXM1 DDX43 AURKA RUMY1 RAD51 MCTS2 TNNT1 TOP2A RBM24 OPRL1 TUBB8P1 ADISSP RP11-55J15.2 H2AX
ERFE SIGMAR1 ATP8B3 DUSP5P1 RUMY4 NKX2-8 TRAIP RP11-23J9.7 CDC45 CKAP5 EXO1 ARHGAP29 SUV39H1 NACC1 TEAD4 KNL1 PRR35 SATB2 RP1-85D24.1 MCM3 CDT1 NCAPG SMC2 POLR1E CCNA2
CAD HSF2BP EME1 NF2 B4GALNT1 IRAK1 MGAT5B HMX2 TOX2 BCL2L12 ADORA2B PABIR2 LBX2 PYCR1 CDCA8 NLE1 NDC80 WDR62 SLFN12 ASXL1 CDK1 PSRC1 TROAP SLFNL1 SGO2
SUPT5H VARS1 C1QL4 TMPO CENPA MCM8 FBXO17 POLR1A RP3-468K18.6 TOPBP1 UHRF1 HOXC11 MAP3K14 AKT2 RP11-496I2.5 BLM ENTREP3 CEP55 CKAP2 POC1A RFWD3 PKMYT1 CRYAA KCNJ5-AS1 RP13-685P2.7
TCFL5 DPF1 SARS2 ZNF488 MCIDAS NOC2L RPUSD4 AHCY GEN1 PPAT PRRT4 TIMM50 UNG LRRC46 SUSD5 NUP210 MTHFD1L KIF18A ZWILCH HOXC10 SRM GEMIN4 CEP72 TEX19 BYSL
SIX1 USP39 LA16C-349E11.1 FBXO5 TCF19 RGS20 PTBP1 WDHD1 NUP85 CSTF2 FASTKD4 RPSAP65 UBQLN4 KIF18B ANAPC1 KCTD5 VAX1 MKI67 STIL NDE1 NTN3 ATAD3A CGAS AUNIP FANCE
